PSPH deficiency
Homo sapiens, GenCC gene-disease validity submissions

Identifier: MONDO:0013531

Genes (1):
- PSPH (phosphoserine phosphatase): moderate (autosomal recessive, Ambry Genetics); strong (autosomal recessive, Labcorp Genetics (formerly Invitae)) PMID:14673469 PMID:25080166; supportive (autosomal recessive, Orphanet) PMID:14673469; definitive (autosomal recessive, G2P) PMID:9222972 PMID:14673469; 1 more
